negative regulation of lipid metabolic process
Mus musculus, miEAA, miRPathDB GO Biological process mature

microRNAs (5):
mmu-miR-151-3p mmu-miR-1a-3p mmu-miR-206-3p mmu-miR-378b mmu-miR-463-3p
